positive regulation of ATF6-mediated unfolded protein response
Homo sapiens, Gene Ontology annotations

Any process that activates or increases the frequency, rate or extent of the ATF6-mediated unfolded protein response.

Identifier: GO:1903893
Synonyms: positive regulation of activating transcription factor 6 signaling in unfolded protein response; positive regulation of ATF6 branch of UPR; positive regulation of endoplasmic reticulum unfolded protein response; ATF6 signaling; positive regulation of UPR signaling by ATF6 stress sensor; up regulation of activating transcription factor 6 signaling in unfolded protein response; up regulation of ATF6 branch of UPR
Parent terms: is a positive regulation of endoplasmic reticulum unfolded protein response; is a regulation of ATF6-mediated unfolded protein response
Regulates: positively regulates ATF6-mediated unfolded protein response
Aspect: biological process
Evidence codes: IDA direct assay

Genes annotated directly (1):
- ATF6 (activating transcription factor 6): involved in, IDA PMID:9837962
